Organism: Homo sapiens
Source: Harmonizome dataset HMDB Metabolites of Enzymes
Set type: metabolite
Association: protein-metabolite associations by manual literature curation
Measurement: association by literature curation

Genes (77):
- ABCB4 (ATP binding cassette subfamily B member 4)
- APOA5 (apolipoprotein A5)
- ARFGAP1 (ARF GTPase activating protein 1)
- ATP10A (ATPase phospholipid transporting 10A (putative))
- ATP10B (ATPase phospholipid transporting 10B (putative))
- ATP10D (ATPase phospholipid transporting 10D (putative))
- ATP11A (ATPase phospholipid transporting 11A)
- ATP11B (ATPase phospholipid transporting 11B (putative))
- ATP11C (ATPase phospholipid transporting 11C (ATP11C blood group))
- ATP8A1 (ATPase phospholipid transporting 8A1)
- ATP8A2 (ATPase phospholipid transporting 8A2)
- ATP8B1 (ATPase phospholipid transporting 8B1)
- ATP8B2 (ATPase phospholipid transporting 8B2)
- ATP8B3 (ATPase phospholipid transporting 8B3)
- ATP8B4 (ATPase phospholipid transporting 8B4 (putative))
- ATP9A (ATPase phospholipid transporting 9A)
- BDH1 (3-hydroxybutyrate dehydrogenase 1)
- CEPT1 (choline/ethanolamine phosphotransferase 1)
- CHKA (choline kinase alpha)
- CHPT1 (choline phosphotransferase 1)
- CLC (Charcot-Leyden crystal galectin)
- LCAT (lecithin-cholesterol acyltransferase)
- LPCAT1 (lysophosphatidylcholine acyltransferase 1)
- LPCAT2 (lysophosphatidylcholine acyltransferase 2)
- LPCAT3 (lysophosphatidylcholine acyltransferase 3)
- LRAT (lecithin retinol acyltransferase)
- LYPLA1 (lysophospholipase 1)
- LYPLA2 (lysophospholipase 2)
- MOGAT2 (monoacylglycerol O-acyltransferase 2)
- PCTP (phosphatidylcholine transfer protein)
- PCYT1A (phosphate cytidylyltransferase 1A, choline)
- PCYT1B (phosphate cytidylyltransferase 1B, choline)
- PEBP1 (phosphatidylethanolamine binding protein 1)
- PEBP4 (phosphatidylethanolamine binding protein 4)
- PEMT (phosphatidylethanolamine N-methyltransferase)
- PITPNA (phosphatidylinositol transfer protein alpha)
- PITPNB (phosphatidylinositol transfer protein beta)
- PITPNM1 (phosphatidylinositol transfer protein membrane associated 1)
- PITPNM2 (phosphatidylinositol transfer protein membrane associated 2)
- PITPNM3 (PITPNM family member 3)
- PLA2G10 (phospholipase A2 group X)
- PLA2G12A (phospholipase A2 group XIIA)
- PLA2G12B (phospholipase A2 group XIIB)
- PLA2G15 (phospholipase A2 group XV)
- PLA2G1B (phospholipase A2 group IB)
- PLA2G2A (phospholipase A2 group IIA)
- PLA2G2C (phospholipase A2 group IIC)
- PLA2G2D (phospholipase A2 group IID)
- PLA2G2E (phospholipase A2 group IIE)
- PLA2G2F (phospholipase A2 group IIF)
- PLA2G3 (phospholipase A2 group III)
- PLA2G4A (phospholipase A2 group IVA)
- PLA2G4B (phospholipase A2 group IVB)
- PLA2G4C (phospholipase A2 group IVC)
- PLA2G4D (phospholipase A2 group IVD)
- PLA2G4E (phospholipase A2 group IVE)
- PLA2G4F (phospholipase A2 group IVF)
- PLA2G5 (phospholipase A2 group V)
- PLA2G6 (phospholipase A2 group VI)
- PLB1 (phospholipase B1)
- PLCD3 (phospholipase C delta 3)
- PLD1 (phospholipase D1)
- PLD2 (phospholipase D2)
- PLD3 (phospholipase D family member 3)
- PLD4 (phospholipase D family member 4)
- PLD6 (phospholipase D family member 6)
- PLSCR1 (phospholipid scramblase 1)
- PLSCR2 (phospholipid scramblase 2)
- PLSCR3 (phospholipid scramblase 3)
- PLSCR4 (phospholipid scramblase 4)
- PLSCR5 (phospholipid scramblase family member 5)
- PLTP (phospholipid transfer protein)
- PNPLA6 (patatin like domain 6, lysophospholipase)
- PTDSS1 (phosphatidylserine synthase 1)
- SCGB1A1 (secretoglobin family 1A member 1)
- SGMS1 (sphingomyelin synthase 1)
- SGMS2 (sphingomyelin synthase 2)

Gene list: PC(14:0/14:1(9Z))
Link: http://www.hmdb.ca/metabolites/HMDB07867
